PRUNE1 (Homo sapiens): relations recorded in MSigDB transcription factor motif sets

PRUNE1 has its expression controlled by CEBPA; ESR1; ETV4; FOXO4; HNF1A; LEF1; MEF2A; MYB; PAX4; RUNX1; SP1; TCF4; TEAD1.